Ctenodactylus gundi: curated Gene Ontology annotations
Source: UniProt-GOA
Evidence codes: ISS sequence or structural similarity

removal of superoxide radicals (biological process, GO:0019430)
- MB (Myoglobin): involved in, ISS

sarcoplasm (cellular component, GO:0016528)
- MB: located in, ISS

nitrite reductase activity (molecular function, GO:0098809)
- MB: enables, ISS

oxygen carrier activity (molecular function, GO:0005344)
- MB: enables, ISS

peroxidase activity (molecular function, GO:0004601)
- MB: enables, ISS
